Organism: Homo sapiens
Source: DSigDB
Evidence: ChEMBL activity

Targets (1):
- CTNNB1 (catenin beta 1)

Compound: Aizen uranine
